phosphorelay sensor kinase activity
Candida parapsilosis CDC317, Gene Ontology annotations

Catalysis of the phosphorylation of a histidine residue in response to detection of an extracellular signal such as a chemical ligand or change in environment, to initiate a change in cell state or activity. The two-component sensor is a histidine kinase that autophosphorylates a histidine residue in its active site. The phosphate is then transferred to an aspartate residue in a downstream response regulator, to trigger a response.

Identifier: GO:0000155
Parent terms: is a protein histidine kinase activity; is a molecular sensor activity
Aspect: molecular function
Evidence codes: IEA electronic annotation

Genes annotated directly: enables, IEA (4):
- SLN1 (Sln1p)
- CHK1 (Chk1p)
- CPAR2_405490 (ATP-binding response regulator)
- NIK1 (Nik1p)
